Organism: Homo sapiens
Source: Harmonizome dataset CORUM Protein Complexes
Set type: protein complex
Association: protein-protein complex associations from curated complexes
Measurement: association by literature curation

Genes (8):
YWHAE, CSNK2A2, CSNK2B, YWHAG, CSNK2A1, YWHAQ, KSR1, YWHAH

Gene list: Ksr1-CK2-MEK-14-3-3 complex, PDGF treated
Link: http://mips.helmholtz-muenchen.de/genre/proj/corum/complexdetails.html?id=5936
